Organism: Danio rerio
Source: ZFIN single-gene phenotypes, by affected structure or process
Aspect: zebrafish anatomy

Genes whose perturbation gives this phenotype (4):
- tdgf1 (teratocarcinoma-derived growth factor 1): (morphology) tdgf1<tz257/tz257> ZDB-PUB-070122-31
- fgf3 (fibroblast growth factor 3): (neurogenesis decreased occurrence) fgf3<t26212/t26212>; nl6Tg ZDB-PUB-140220-17
- sox32 (SRY-box transcription factor 32): (poorly differentiated) AB + MO1-sox32 ZDB-PUB-140220-17
- fgf10a (fibroblast growth factor 10a): (poorly differentiated) AB + MO3-fgf10a ZDB-PUB-140220-17

Phenotype: glossopharyngeal placode
Epibranchial placode that gives rise to the glossopharyngeal ganglia. Associated with the third pharyngeal arch.
Identifier: ZFA:0001296
Synonyms: petrosal placode
Parent terms: is a epibranchial placode
